Organism: Candida albicans SC5314
Source: Gene Ontology annotations
Aspect: biological process
Evidence codes: IEA electronic annotation; IMP mutant phenotype

Genes annotated directly (7):
- CAS5 (Cas5p): acts upstream of or within, IMP PMID:36422017
- INP52: acts upstream of or within, IMP PMID:38776129
- KRE9 (Kre9p): acts upstream of or within, IEA
- SFP1 (zinc-coordinating transcription factor): acts upstream of or within, IMP PMID:36422017
- SMI1 (Smi1p): acts upstream of or within, IMP PMID:21666076; IMP PMID:32743132
- SMI1B (Smi1bp): acts upstream of or within, IEA
- SUR7 (Sur7p): acts upstream of or within, IMP PMID:38776129

Further genes annotated to more specific terms (96):
ANP1, BEM2, BIG1, BMT1, BMT3, BST1, CAALFM_C103750WA, CAALFM_C114060WA, CAALFM_C602940CA, CAG1, CCR4, CDA2, CEK1, CHK1, CWH41, CWH8, DCW1, DFG5, DPM1, DPM2, DPM3, ENG1, FLC1, FLC2, FLC3,
GAL10, GAL102, GDA1, GOA1, GPA2, GSC1, GSL1, GSL2, HHF1, HHT21, HOS1, HXK1, KRE6, KTR2, KTR4, MDM10, MDM12, MDM34, MMM1, MNN10, MNN2, MNN21, MNN22, MNN23, MNN24,
MNN26, MNN4, MNN41, MNN42, MNN43, MNN44, MNN45, MNN46, MNN47, MNN9, MNS1, MNT1, MNT2, MNT3, OCH1, OPY2, PEP12, PGA4, PGA5, PGA59, PHR1, PHR2, PHR3, PIR1, PKC1,
PMI1, PMT1, PMT4, POP2, ROM2, ROT2, SAC1, SDD3, SLA1, SMP3, SOK1, SRB1, SSU81, TCA17, TPK1, TPK2, UBI4, VAN1, XOG1, ZCF21, ZCF31

GO term: cell wall biogenesis
A cellular process that results in the biosynthesis of constituent macromolecules, assembly, and arrangement of constituent parts of a cell wall. Includes biosynthesis of constituent macromolecules, such as proteins and polysaccharides, and those macromolecular modifications that are involved in synthesis or assembly of the cellular component. A cell wall is the rigid or semi-rigid envelope lying outside the cell membrane of plant, fungal and most prokaryotic cells, maintaining their shape and protecting them from osmotic lysis.
Identifier: GO:0042546
Parent terms: is a cellular component biogenesis; is a cell wall organization or biogenesis
Child terms with annotated genes: fungal-type cell wall biogenesis (76); cell wall macromolecule biosynthetic process (44); spore wall biogenesis (2); cell wall assembly (8)
